# Blepharophimosis Syndrome Type 2

Organism: Rattus norvegicus
Source: Rat Genome Database disease ontology annotations
Evidence codes: ISO sequence orthology

Genes annotated directly (1):
- Foxl2 (forkhead box L2): ISO from ClinVar PMID:16283882

Identifier: DOID:9007148
Synonyms: blepharophimosis, ptosis, and epicanthus inversus type 2; blepharophimosis, ptosis, and epicanthus inversus type II; blepharophimosis, ptosis, and epicanthus inversus without premature ovarian failure; BPES, type II; BPES without ovarian failure
Parent terms: is a blepharophimosis, ptosis, and epicanthus inversus syndrome
